Organism: Homo sapiens
Source: Enrichr library PFOCR Pathways 2023
Set type: genes read from a pathway figure of a published paper
Resource: https://pfocr.wikipathways.org/

Genes (22):
- IRAK4 (interleukin 1 receptor associated kinase 4)
- TLR6 (toll like receptor 6)
- IRAK2 (interleukin 1 receptor associated kinase 2)
- TRAF3 (TNF receptor associated factor 3)
- IRF7 (interferon regulatory factor 7)
- IL1B (interleukin 1 beta)
- TLR3 (toll like receptor 3)
- TLR1 (toll like receptor 1)
- IRAK1 (interleukin 1 receptor associated kinase 1)
- TLR9 (toll like receptor 9)
- TLR7 (toll like receptor 7)
- TLR5 (toll like receptor 5)
- TAB2 (TGF-beta activated kinase 1 (MAP3K7) binding protein 2)
- TAB1 (TGF-beta activated kinase 1 (MAP3K7) binding protein 1)
- TAB3 (TGF-beta activated kinase 1 (MAP3K7) binding protein 3)
- MAK (male germ cell associated kinase)
- TLR2 (toll like receptor 2)
- MYD88 (MYD88 innate immune signal transduction adaptor)
- TRAF6 (TNF receptor associated factor 6)
- IRF3 (interferon regulatory factor 3)
- TLR4 (toll like receptor 4)
- TLR8 (toll like receptor 8)

Gene list: PMC7763461 F1
Study: PMC7763461
